Organism: Homo sapiens
Source: Harmonizome dataset GO Cellular Component Annotations 2025
Set type: cellular component
Association: gene-cellular component associations from curated gene annotations
Measurement: association by literature curation

Genes (17):
- MYO18A (myosin XVIIIA)
- MYH1 (myosin heavy chain 1)
- MYH6 (myosin heavy chain 6)
- MYH3 (myosin heavy chain 3)
- MYO18B (myosin XVIIIB)
- MYH8 (myosin heavy chain 8)
- MYH14 (myosin heavy chain 14)
- MYH7B (myosin heavy chain 7B)
- MYH4 (myosin heavy chain 4)
- ACTG2 (actin gamma 2, smooth muscle)
- MYH2 (myosin heavy chain 2)
- MYH7 (myosin heavy chain 7)
- MYH10 (myosin heavy chain 10)
- MYH11 (myosin heavy chain 11)
- MYH13 (myosin heavy chain 13)
- MYH9 (myosin heavy chain 9)
- MYH15 (myosin heavy chain 15)

Gene list: myosin filament
A protein complex containing myosin heavy chains, plus associated light chains and other proteins, in which the myosin heavy chains are arranged into a filament. (Gene Ontology, GO_0032982)
Link: http://amigo.geneontology.org/amigo/term/GO:0032982
